GB1
Homo sapiens, Harmonizome dataset Achilles Cell Line Gene Essentiality Profiles

cell line derived from central nervous system (Cancer Cell Line Encyclopedia)

Set type: cell line
Association: gene-cell line associations by sensitivity of cell line to gene knockdown
Measurement: relative cell proliferation

Increased fitness (195):
USP37, KRT85, ATOH7, SERTAD3, KLK8, H3C10, OSR2, VEZF1, LTB4R, OR10S1, H1-7, GOT2, POC1B-GALNT4, ORM2, ANP32B, SLC25A22, PLXNB1, AFP, H2AX, DHRS13, E2F1, CEBPA, GTPBP1, TFG, SLC30A7,
AQP12A, RHBDD3, RAD9A, NEUROG2, H2AJ, LIMD1, NME3, S100B, SGCE, ZNF579, EIF4B, COL7A1, NEUROD4, GLE1, PEBP4, EBF2, SYNRG, EAF2, CITED4, B3GNT4, RIT1, PIAS3, NUMA1, PROKR2, MAGED1,
OGDH, TMPRSS4, UBE2F, ILF3, RIN2, GFPT2, MAT2B, CCL24, TUBGCP3, GBA1, SRI, POLD1, GPR19, ZNF835, BMP3, SOD3, TM7SF2, TPSG1, UBR5, CFD, KRTAP23-1, BNC2, UIMC1, FOSB, NDN,
ISCU, REG1B, IGLL1, HOXA13, PEX12, TAL1, TAF3, PIK3CA, TUBB4A, UBL4B, PSMA2, KLF6, FHIT, ALPG, PEDS1, NUB1, NAPA, MCM3, CDK10, AANAT, TNFSF12, IGF2, ARRB1, GALNT4, OR7E91P,
EZH2, PPARGC1B, TPTE, MRRF, ACVRL1, RBM17, RPGRIP1, PPT2, TUBB8, DSTYK, H3C11, ABHD16B, TCF19, HOXB6, DPYS, MORC1, PPP1R16B, CDC34, ERVFRD-1, GCH1, CASP7, GCNT2, PCDHGA5, CSF3, ZNF681,
PPT1, CLDN3, ODC1, ZNF860, KIR2DL4, UBE2F-SCLY, DRD4, GTF3C1, CCNA2, POLA2, INTS4P1, MED14, MEX3D, PPP6C, STAT6, SLC36A2, APLP1, PSAP, MAN2B1, LOC390877, ANXA8, H1-10, CARD9, GRIN2A, H4C9,
L3MBTL1, USP7, SOX5, OR4D11, ADAM29, INS-IGF2, MAFF, POU4F3, CHAF1A, REEP6, PSKH1, NOS2, P3H2, TPK1, DLK2, HS3ST5, COL14A1, ZNF324, WT1, NCOA3, INMT, BCOR, SEMA7A, IGBP1, CLASP2,
INTS4P2, SYT1, SIM2, SNAPC4, DUX3, SP5, TRIM7, LPGAT1, ZNF680, PLOD2, EFEMP2, KCTD10, NFKBIA, SCN1A, FTH1P3, ENTPD2, GRINA, RASA1, BCL2L13, SLC25A3

Decreased fitness (181):
EFEMP1 DRD2 PRKAR1A EFNB2 PDE12 EGFL7 ADAM21 PRSS35 NR1H4 CLEC3B MAP2K4 TNPO3 TAS2R45 HOXD13 DBN1 RNF20 CHEK2 IFI16 TRAT1 CCNJ MAP3K1 RHOB ATG4B PTBP3 SRY
SPOCK1 MECP2 KLRC2 IL12A SEMA3A SLC25A18 ACAA1 ZNF585A DIDO1 SLC2A1 MOB4 CPAP SALL1 TBC1D25 RNF213 ELP3 NKX2-5 GRIA4 COL13A1 LSAMP SULT1C2 EPCAM TXNDC15 AKR1C3 AGTRAP
MTFMT LYPLAL1 GAL GAD2 DMRT1 SERPINB2 PPP1R2 IKZF5 A2ML1 ETV6 MAP3K4 OXCT1 CD59 ATP2C2 ELAVL1 CD96 SLC7A2 FCGR2A DDX27 CBX7 MAP6 SLC37A1 ZNF613 FCRL5 CCDC146
AKNA ATP6V1H TMEM126B ATP6V1B1 ATP2C1 DDX24 THOC7 S100A7A NDUFAB1 CHEK2P2 ABCC5 AMY2A ZNF81 APOBEC3F DHX15 MCM6 LSM1 TIMM50 SSX1 RXRG KCNK4 LY75-CD302 GRIN3A FCGR2C ADH6
ABCD3 ALDH7A1 ARHGAP15 USP2 ADGRF5 H2AB2 EPHA8 TFAP4 WHR1 SLC37A2 ZNF793 PCDHB9 SUOX COMT RNASE4 MARF1 PARP12 DSG4 CYC1 RAP2A RAPGEF4 KCNH7 SLC25A20 FGG TSHZ1
ABO EHBP1 PKD2L2 MMP27 RNF168 MMP23B HSD11B2 MORF4L1 OR52L1 TEAD1 GMPS OR2L3 PRKD3 ZNF100 AGPS ERBB3 PCDH11Y XRN2 CACNB4 AASDHPPT BAG4 ZNF461 BAZ2B NAE1 ALAS1
USP30 OR51T1 DPP8 LY75 CTRL ST3GAL3 PLSCR1 TRNT1 SCN5A KRT12 TRPS1 UQCRQ ZNF688 ANKRD49 MICAL2 UBE2R2 PDXK CSNK1G3 SLC15A2 CYP11B2 OR2AK2 ZNF493 AGTR1 ANAPC16 ZBTB16
KLF10 SP2 HS6ST2 REG3A PSMD1 RPL34
